phosphoric diester hydrolase activity
Xenopus tropicalis, Gene Ontology annotations

Catalysis of the hydrolysis of a phosphodiester to give a phosphomonoester and a free hydroxyl group.

Identifier: GO:0008081
Parent terms: is a phosphoric ester hydrolase activity
Child terms with annotated genes: cyclic-nucleotide phosphodiesterase activity (30); phosphodiesterase I activity (4); C-type glycerophospholipase activity (18); D-type glycerophospholipase activity (6); sphingomyelin phosphodiesterase activity (7); glycerophosphodiester phosphodiesterase activity (5); protein adenylylhydrolase activity (1); glycerophosphocholine phosphodiesterase activity (1); glycerophosphocholine cholinephosphodiesterase activity (1); alkylglycerophosphoethanolamine phosphodiesterase activity (1); glycerophosphoinositol glycerophosphodiesterase activity (1); tyrosyl-DNA phosphodiesterase activity (2)
Aspect: molecular function
Evidence codes: IBA biological aspect of ancestor; IEA electronic annotation

Genes annotated directly: enables, IEA (50):
pde3b, enpp2, pde7b, pde4c, pde10a, plcg1, plcd1, pde6a, smpd3, LOC100488276, pde4a, pde8b, plcl1, plcb2, fam151b, gde1, pde9a, plce1, plcg2, pde7a, plcd3, pde2a, tdp1, plcb4, LOC100494672,
gdpd2, pde1c, pde1a, pde8a, plch1, pde3a, gdpd4, pde5a, plcd4, gpcpd1, plcl2, pde4b, plch2, plcb3, pde6b, pde9al, pde4d, plcb1, pde1b, gdpd5, smpd5l, mppe1, LOC100496658, pde11a, pde6c

Genes annotated directly: enables, IEA; IBA (6):
gdpd1, gdpd3, plcxd1, plcxd2, plcxd3, smpdl3b

Genes annotated directly: enables, IBA (6):
- enpp7-l (ectonucleotide pyrophosphatase/phosphodiesterase family member 7-like)
- apex1 (APEX nuclease (multifunctional DNA repair enzyme) 1)
- XB5765667 (uncharacterized XB5765667)
- smpdl3a (sphingomyelin phosphodiesterase acid-like 3A)
- apex2 (apurinic/apyrimidinic endodeoxyribonuclease 2)
- enpp7 (ectonucleotide pyrophosphatase/phosphodiesterase 7)

Further genes annotated to more specific terms (22):
- adprm (ADP-ribose/CDP-alcohol diphosphatase, manganese-dependent)
- adprm.2 (manganese-dependent ADP-ribose/CDP-alcohol diphosphatase gene2)
- cnp (2',3'-cyclic nucleotide 3' phosphodiesterase)
- enpp1 (ectonucleotide pyrophosphatase/phosphodiesterase 1)
- enpp3 (ectonucleotide pyrophosphatase/phosphodiesterase 3)
- enpp6 (ectonucleotide pyrophosphatase/phosphodiesterase 6)
- fan1 (FANCD2/FANCI-associated nuclease 1)
- ficd (FIC domain containing)
- gpld1 (glycosylphosphatidylinositol specific phospholipase D1)
- LOC100498474 (retinal cone rhodopsin-sensitive cGMP 3",5"-cyclic phosphodiesterase subunit gamma)
- mpped1 (metallophosphoesterase domain containing 1)
- mpped2 (metallophosphoesterase domain containing 2)
- napepld (N-acyl phosphatidylethanolamine phospholipase D)
- pde6g (phosphodiesterase 6G)
- pde6h (phosphodiesterase 6H)
- pld1 (phospholipase D1)
- pld2 (phospholipase D2)
- pld6 (phospholipase D family member 6)
- smpd1 (sphingomyelin phosphodiesterase 1)
- smpd2 (sphingomyelin phosphodiesterase 2)
- smpd4 (sphingomyelin phosphodiesterase 4)
- tdp2 (tyrosyl-DNA phosphodiesterase 2)
